Organism: Homo sapiens
Source: DoRothEA, low-confidence levels D and E
Confidence scale: A (highest, curated) to E (lowest, predicted from motifs or co-expression)

Confidence E, positive mode of regulation (800):
JKAMP, RBMY1J, THEM6, ERCC4, WAPL, MRPS35, NUDT21, TRIM41, ZNF14, CEACAM1, FBXO28, ZC3H12A, MAP7, TSN, LRRC10B, ARSI, GABPA, GOLGA5, SIRT1, PDCD6IP, CHD4, KDELR1, EXTL2, EIF4G2, MED18,
CRMP1, GPR25, MOB4, CCDC25, ZNF813, TLL2, PLCH2, GPD1L, COBLL1, PPP2R5E, AGGF1, TASOR, ZFP37, SPRTN, MRM2, SOCS6, SENP1, SSBP3, YTHDF3, PFKL, KICS2, ZNF142, SAR1B, SPATA22, PALB2,
ZNF281, SEC61B, SMIM11, MDN1, FURIN, MIS18BP1, ASF1A, ZDHHC24, EFCAB14, DNAJB14, FLOT1, PPM1M, PDCL, TCAF1, CA8, BROX, HSPB8, AACS, ZNF541, TMEM128, LRATD2, TRIM23, LIN28A, FAM107A, CENPBD1P,
NAIF1, NFATC4, ITPRIPL2, BTBD7, PPP6C, PARG, THAP5, FBXO30, PEX12, LRRN2, MAP2K1, RBKS, TUT1, ZNF540, DIP2B, MN1, RBMY1F, ABTB1, CTAG2, AGPS, MRPL19, IFT70A, SNAP29, CUL2, DACT1,
THUMPD1, UTP14C, WDCP, MAT2B, SLC6A3, POLR2B, RMI1, TLK1, GOSR1, JUND, PTPRF, CGB2, FSTL5, MTERF1, POLE, SEL1L, NPC1, TRAM1, HTR3A, PISD, STK17B, FAM133A, THUMPD3, SLC30A7, TBCEL,
SIX4, TVP23A, GRHL3, LRRC73, CNIH1, DNAAF2, FANCF, RPTOR, WWTR1, RIOX1, PDP1, AKAP12, TACC1, KCNH5, NECAB2, GFPT2, ANKRD49, SRSF8, HMGN4, MARS2, CRLF3, SLC39A9, ZBTB39, RNF6, SLC35F4,
FUBP3, ZNF225, SUSD4, VAX2, EPB41L3, CSTF1, MTNAP1, TRUB1, ACBD5, HSPB1, WTIP, TBC1D21, MYL12B, ACAP3, METTL21A, ZBTB14, CDC37, CDKN2AIP, SLC26A4, RAP2C, MAD2L1BP, TRMT5, SMG8, SBNO1, PCF11,
RRAS2, TRIM32, SPAST, ZNF416, ABHD17B, CMTM6, SLC25A40, PIGM, MFAP1, ARF3, SFT2D2, CUL5, ZNF12, ZNF398, ZNF607, TMX1, LEO1, MYBPC3, MRAS, ZNF292, CRKL, PLCB2, ZKSCAN2, PGGT1B, DLAT,
ZNF669, NAGLU, ZNF691, CDC40, FOXC2, RAPGEFL1, ERGIC3, FEM1B, LRRC47, PLTP, ALOX12, C6orf62, BCDIN3D, MAP10, DEDD2, DDAH2, MYLK3, ITGA7, BDNF, RASA4B, MPHOSPH10, ZNF180, ABHD13, UTP23, ID3,
MTDH, SMCR8, SLC35D4, ADRA2B, CNOT7, VCPKMT, METTL14, CBLL1, CDC27, ZNF350, ZNF79, POLR1F, SP1, FZD7, HABP4, POLE3, DCLRE1B, CRACR2B, ALDH1L1, DHX29, NGF, PLAA, RBBP4, ZNF197, SLC25A24,
RASSF1, ZCCHC3, ZNF230, KBTBD6, RBBP8NL, MYH3, SRP9, ERBIN, MTM1, BNIP2, RNMT, TRIM13, GON7, UBE2O, SARM1, ZBTB3, PIP5K1B, PIAS2, MAP3K4, ZAP70, KRIT1, NKAIN4, ZNF573, SNX30, VTA1,
CTDSP2, WNT8A, ACTN3, C5orf22, RAMAC, SNIP1, CDC23, XPO4, ELMO1, ATXN1L, MRFAP1L1, FAM174B, TRIM24, SIKE1, CANX, CTAG1A, RAD17, FAM9B, MYL4, MAU2, PARS2, TNRC6B, ZNF561, TNXB, ASGR2,
KTI12, FPR2, ZBTB24, ZXDB, DBH, KBTBD7, ADO, JMY, NPHP4, TUBA1B, CMTR2, PPP1R3D, CCDC144A, NSMCE3, BEAN1, TLR8, C12orf76, TEPSIN, RC3H2, CDK5RAP2, TOPBP1, ZNF200, THAP1, CFAP263, ZBTB4,
RAB3GAP1, REST, SFXN3, ACVR2A, UHMK1, GTPBP10, ING2, SMIM15, SYTL1, NEURL4, ZNF623, UGT1A4, ZNF670, UBE2D2, CTNNA2, ZBTB9, PAPLN, SLC25A46, OSBPL11, VPS4B, CRIP2, ZNF845, GOT2, LRFN1, DCAF10,
VMA12, CACNB4, LCE2A, RNF139, UBE2K, AASDHPPT, PRR5-ARHGAP8, UPRT, MRPL44, RANBP10, PLPP6, RSBN1, GPER1, ZFP3, SENP6, PTPRE, FAM135A, FAM168B, FBXW11, KIAA1143, TMEM186, ROBO4, USP8, ZNF286A, MBLAC2,
SF3A3, SLC30A6, DIS3, ZNF24, ZNF287, DOC2A, FSTL4, NELL2, AP3B1, IFT70B, TGS1, PITPNM1, AHCYL2, DPP10, C5orf24, FASTKD5, ATMIN, AIRIM, ELL, PPME1, INHBB, SRRD, CGB1, NODAL, ZSWIM1,
MOB1A, ZNF322, NUDT4, VIRMA, DIS3L, ABHD17A, NAA30, IMPA1, SDAD1, BAG5, TRAPPC1, IRF9, UBLCP1, SMCHD1, OTUD7B, NCOR1, TRMT10C, APC, BDH1, MIEF1, RUFY1, ROMO1, CD8A, UBE2E3, ASXL2,
LYST, ZNF264, ATXN7L3B, FZD8, EIF1AD, YTHDF2, TJAP1, MSL2, AP5M1, ZSCAN32, ZNF689, ALG1, ARL14EP, ATXN7L1, CWH43, LIN54, RBMY1D, ANXA8L1, TMTC3, LMBRD2, DPH6, SSBP2, OSTM1, THPO, ZNF507,
CSNK1D, IREB2, RBMY1B, RPP14, ACSS2, TRIP12, FGFR1, L3MBTL1, RGP1, LLPH, CAV2, GPR63, HAUS2, PSMD5, TBL1Y, PDXP, TIGD3, SLU7, NAT16, RPUSD2, WASHC4, GTSE1, NIF3L1, CLP1, MTMR4,
BRAP, ZKSCAN5, MYLK, MUC4, SPTLC1, ANKRD11, RPLP0, SMAD1, RRS1, DIP2C, FCF1, AKIRIN1, KCNJ11, AIMP1, ZNF597, WDR20, GTF3C3, PRTG, FMNL3, METTL18, GTF2A1, RIMOC1, PABIR1, NKAPD1, UBA3,
BBS10, ZNF830, OSBPL2, SECISBP2L, ETAA1, SSBP4, RPRML, ZFP69B, PHAX, TUBGCP6, PEX16, NANP, OLFM4, GFRA1, CHEK1, STYX, PIBF1, ZNF695, NCOA4, TRAPPC8, RALGAPB, RNFT1, HYLS1, TRPM7, RFTN1,
RRAGC, LTN1, UBE4A, DAPK3, SACM1L, VCPIP1, POLDIP2, SCRN2, CGRRF1, NCKAP5L, MRPL35, MIER3, MSANTD4, MOCS3, FAM78B, ZNF770, PDIK1L, LRBA, ANXA8, TIGD2, ZNF148, CDH4, RPL7L1, PRMT6, API5,
TNFRSF8, TRPC3, GTF2H3, NOL11, ATAD3B, ASB8, WASHC5, MTPN, BRF2, MTRNR2L5, HID1, MMADHC, AANAT, ZNF92, C3orf38, NR4A1, AGA, UBXN2A, CLUH, LGI3, TMEM209, CYLD, GLO1, NUDCD2, DCUN1D1,
USP1, YIPF5, CCNJ, UGT1A5, LYRM2, UTP3, H1-8, FANCE, TMEM74, AXL, PRSS42P, TRIM36, MYL3, FLT4, TBCC, CRTAC1, DYNC2LI1, GPATCH11, EXOC8, STARD7, SPTY2D1, NCBP2, ATOSB, CCN4, SHOC2,
CCDC121, DDX52, PIK3R1, VPS37D, TPI1, PWWP2A, OPA1, WDR3, LCOR, CLCN3, ZNF711, TAGLN, DPP8, ATP6V1A, VEZF1, BRCC3, HPS6, PSD2, EIF5, PLAT, OBI1, QNG1, GRPEL2, DORIP1, ITPRIP,
CDX1, UEVLD, PIGO, ZSCAN12, IFFO2, ANXA9, IFIT5, SLC24A4, ZNF134, ZNF282, SDF2L1, CNOT12, MACIR, LILRA4, CPNE6, GAS7, ABT1, POLR1B, PABIR2, PPP1R17, ZDHHC8, VPS9D1, CNOT11, PIAS1, ALG2,
TFAM, PRKAR2A, GSPT2, MIB2, CAAP1, PPP1R8, COBL, SMC3, TDRD10, KAZN, TDP2, CHAMP1, ARL6IP1, MARCHF5, NAP1L3, TM9SF2, UQCR10, DCPH1, FASTKD3, ZKSCAN4, COIL, PDX1, CENPL, APMAP, KCNAB2,
RIOK2, DOLK, LCMT2, ABRAXAS2, PPP4R3B, TTC8, CNTN2, UTP25, GCC1, TMEM38B, TRIM55, PRX, LYPLA1, LAMA1, APPBP2, UBTF, CRNKL1, GTF2E1, TXNDC9, PDF, FBXL3, HOMEZ, DDR1, DKK2, RPS16,
TM2D2, KATNAL2, DBR1, DDX28, TPGS1, PPP4R2, DCAF7, CDK2AP2, SLC51A, TRAPPC13, FBXO47, NPTXR, UGT1A3, CLPX, MMP21, VPS26C, CDC34, KLHL9, HSF4, C6orf120, PI4KA, NAA10, C21orf91, GCK, RTF1,
VARS2, GNA13, CCDC43, MRPS30, ZNF468, APBA2, SPRING1, ZIK1, DGKA, DCLRE1A, TP53RK, DDB2, DRC10, RBFOX2, UBQLN2, USP3, SLC44A4, AP4E1, ARHGEF10, FAM217B, ARMC1, SOWAHD, RGS12, MED1, ZBTB33,
FSD1L, ATF6B, STH, TOPORS, TMEM106B, XIAP, BTC, RWDD4, CCDC167, RECQL5, VHL, ZNF175, TNPO3, C18orf21, DDX20, CSTF2T, ADNP, TBX19, GTF3C4, RANBP6, NFS1, NOG, NTMT1, YME1L1, NANS,
ZNF699, ELFN2, TMEM185B, TMEM184C, ETV3, SLC44A3, ATAD2B, C2CD3, UFL1, ASB7, FAF2, KLHDC10, PDZD4, CPSF2, SUZ12, ZNF276, SWT1, ZNF800, ZBTB7C, PLEKHF2, CACNA1H, SCML4, ZC3H13, ZNF518B, SLC33A2

Transcription factor: ZBTB6 (zinc finger and BTB domain containing 6)
